Disease: spondyloepimetaphyseal dysplasia with joint laxity type 3
Species: Rattus norvegicus
Database: Rat Genome Database disease ontology annotations
Description: A spondyloepimetaphyseal dysplasia with joint laxity characterized by multiple joint dislocations at birth, severe joint laxity, scoliosis, gracile metacarpals and metatarsals, delayed bone age, and poorly ossified carpal and tarsal bones that has material basis in homozygous or compound heterozygous mutation in the EXOC6B gene on chromosome 2p13.2.
Identifier: DOID:0112200
Synonyms: EXOC6B-RELATED CONDITION; SEMDJL3
Parent terms: is a autosomal recessive disease; is a spondyloepimetaphyseal dysplasia with joint laxity
Evidence codes: ISO sequence orthology

Genes annotated directly (1):
- Exoc6b (exocyst complex component 6B): ISO from OMIM; ISO from ClinVar PMID:25741868
